# Macrophage, Spleen

Organism: Mus musculus
Source: CellMarker 2.0
Tissue: Spleen
Condition: normal

Marker genes (155):
- Adamts10: single-cell sequencing (PMID 24531970)
- Adgre1: reported as F4/80; company (PMID ); experiment (PMID 16364031, 26627738, 32127444, 33682797, 7590892, 9498754)
- AK008077: single-cell sequencing (PMID 24531970)
- Alkbh6: single-cell sequencing (PMID 24531970)
- Anapc5: single-cell sequencing (PMID 24531970)
- Anp32b: single-cell sequencing (PMID 24531970)
- Ap1s1: single-cell sequencing (PMID 24531970)
- Apex1: single-cell sequencing (PMID 24531970)
- Arhgef11: single-cell sequencing (PMID 24531970)
- Atrx: single-cell sequencing (PMID 24531970)
- B3gat3: single-cell sequencing (PMID 24531970)
- Banf1: single-cell sequencing (PMID 24531970)
- Bbip1 (BBSome interacting protein 1): single-cell sequencing (PMID 24531970)
- Blk: single-cell sequencing (PMID 24531970)
- BM8: experiment (PMID 9498754)
- Borcs5: reported as Loh12cr1; single-cell sequencing (PMID 24531970)
- Brd1: single-cell sequencing (PMID 24531970)
- Calcoco1: single-cell sequencing (PMID 24531970)
- Camta2: single-cell sequencing (PMID 24531970)
- Card11: single-cell sequencing (PMID 24531970)
- Ccdc174: reported as C130022K22Rik; single-cell sequencing (PMID 24531970)
- Ccdc88c: single-cell sequencing (PMID 24531970)
- Cct4: single-cell sequencing (PMID 24531970)
- Cd19: experiment (PMID 26627738)
- Cd300a: experiment (PMID 33431694)
- Cd3d (CD3 antigen, delta polypeptide): single-cell sequencing (PMID 24531970)
- Cd3e: reported as CD3; experiment (PMID 26627738)
- Cd68: experiment (PMID 17187680)
- Cep20: reported as 0610037P05Rik; single-cell sequencing (PMID 24531970)
- Chmp1b: single-cell sequencing (PMID 24531970)
- Cirbp: single-cell sequencing (PMID 24531970)
- Ciz1: single-cell sequencing (PMID 24531970)
- Clint1: single-cell sequencing (PMID 24531970)
- Clpp: single-cell sequencing (PMID 24531970)
- Cmtm7: single-cell sequencing (PMID 24531970)
- Cndp2 (CNDP dipeptidase 2): single-cell sequencing (PMID 24531970)
- Coa3: reported as Ccdc56; single-cell sequencing (PMID 24531970)
- Coro1c: single-cell sequencing (PMID 24531970)
- Crebbp: single-cell sequencing (PMID 24531970)
- Creld2: single-cell sequencing (PMID 24531970)
- Csf1r: experiment (PMID 33431694)
- Ctnnbl1: single-cell sequencing (PMID 24531970)
- Cx3cr1: experiment (PMID 33431694)
- Cxxc5: single-cell sequencing (PMID 24531970)
- Dcps: single-cell sequencing (PMID 24531970)
- Dctn2: single-cell sequencing (PMID 24531970)
- Dedd2: single-cell sequencing (PMID 24531970)
- Dtnbp1: single-cell sequencing (PMID 24531970)
- Dtx2: single-cell sequencing (PMID 24531970)
- Ensa: single-cell sequencing (PMID 24531970)
- Fam98c: single-cell sequencing (PMID 24531970)
- Fcgr2b (Fc receptor, IgG, low affinity IIb): single-cell sequencing (PMID 24531970)
- Fcmr: reported as Faim3; single-cell sequencing (PMID 24531970)
- Fcrla (Fc receptor-like A): single-cell sequencing (PMID 24531970)
- Fhip2b: reported as Fam160b2; single-cell sequencing (PMID 24531970)
- Foxred2 (FAD-dependent oxidoreductase domain containing 2): single-cell sequencing (PMID 24531970)
- Gale: single-cell sequencing (PMID 24531970)
- Get3: reported as Asna1; single-cell sequencing (PMID 24531970)
- Gm4987: single-cell sequencing (PMID 24531970)
- Gnb2: single-cell sequencing (PMID 24531970)
- Golga4: single-cell sequencing (PMID 24531970)
- Grhpr: single-cell sequencing (PMID 24531970)
- Hbp1: single-cell sequencing (PMID 24531970)
- Hipk3: single-cell sequencing (PMID 24531970)
- Hsd3b7: single-cell sequencing (PMID 24531970)
- Hsdl1: single-cell sequencing (PMID 24531970)
- Iqgap2: single-cell sequencing (PMID 24531970)
- Itgam: experiment (PMID 32127444, 34168651)
- Itpr3 (inositol 1,4,5-triphosphate receptor 3): single-cell sequencing (PMID 24531970)
- Klf4: single-cell sequencing (PMID 24531970)
- Klhl6: single-cell sequencing (PMID 24531970)
- Klrb1c: reported as NK1.1; experiment (PMID 26627738)
- Lamtor5: reported as Hbxip; single-cell sequencing (PMID 24531970)
- Ldah: reported as 1110057K04Rik; single-cell sequencing (PMID 24531970)
- Lsp1: single-cell sequencing (PMID 24531970)
- Lxn: single-cell sequencing (PMID 24531970)
- Ly6c1: experiment (PMID 22213571)
- Ly6g: experiment (PMID 22213571, 26627738)
- Lysmd2: single-cell sequencing (PMID 24531970)
- Med8: single-cell sequencing (PMID 24531970)
- Mgl2: experiment (PMID 33431694)
- Mis18a: reported as 2610039C10Rik; single-cell sequencing (PMID 24531970)
- Mrpl46: single-cell sequencing (PMID 24531970)
- Ms4a6c: experiment (PMID 33431694)
- Mtln: reported as 1500011K16Rik; single-cell sequencing (PMID 24531970)
- Mybbp1a: single-cell sequencing (PMID 24531970)
- Myg1: single-cell sequencing (PMID 24531970)
- Nap1l4: single-cell sequencing (PMID 24531970)
- Nckipsd: single-cell sequencing (PMID 24531970)
- Ncoa6: single-cell sequencing (PMID 24531970)
- Nenf: single-cell sequencing (PMID 24531970)
- Nhp2: single-cell sequencing (PMID 24531970)
- Niban3: reported as Fam129c; single-cell sequencing (PMID 24531970)
- Ninj1: single-cell sequencing (PMID 24531970)
- Nmt1: single-cell sequencing (PMID 24531970)
- Nop16: single-cell sequencing (PMID 24531970)
- Npepl1: single-cell sequencing (PMID 24531970)
- Nr2c2ap (nuclear receptor 2C2-associated protein): single-cell sequencing (PMID 24531970)
- Ostf1: single-cell sequencing (PMID 24531970)
- Pafah1b3 (platelet-activating factor acetylhydrolase, isoform 1b, subunit 3): single-cell sequencing (PMID 24531970)
- Pik3c3: single-cell sequencing (PMID 24531970)
- Pik3r4: single-cell sequencing (PMID 24531970)
- Pknox1: single-cell sequencing (PMID 24531970)
- Plpbp: reported as Prosc; single-cell sequencing (PMID 24531970)
- Plrg1_PLRG1: single-cell sequencing (PMID 24531970)
- Pold3 (polymerase (DNA-directed), delta 3, accessory subunit): single-cell sequencing (PMID 24531970)
- Pon2: single-cell sequencing (PMID 24531970)
- Ppfia4: single-cell sequencing (PMID 24531970)
- Ppm1g (protein phosphatase 1G (formerly 2C), magnesium-dependent, gamma isoform): single-cell sequencing (PMID 24531970)
- Prkar1a: single-cell sequencing (PMID 24531970)
- Prmt7: single-cell sequencing (PMID 24531970)
- Ptprf: single-cell sequencing (PMID 24531970)
- Pts: single-cell sequencing (PMID 24531970)
- Rai1: single-cell sequencing (PMID 24531970)
- Rbm5: single-cell sequencing (PMID 24531970)
- Relt (RELT tumor necrosis factor receptor): single-cell sequencing (PMID 24531970)
- Rhno1: reported as 5930416I19Rik; single-cell sequencing (PMID 24531970)
- Rnaseh2c (ribonuclease H2, subunit C): single-cell sequencing (PMID 24531970)
- Rnpepl1: single-cell sequencing (PMID 24531970)
- Rpl11: single-cell sequencing (PMID 24531970)
- Rpl15: single-cell sequencing (PMID 24531970)
- Rpl28: single-cell sequencing (PMID 24531970)
- Rufy1: single-cell sequencing (PMID 24531970)
- S1pr1: single-cell sequencing (PMID 24531970)
- Scamp2: single-cell sequencing (PMID 24531970)
- Sec13: single-cell sequencing (PMID 24531970)
- Sh2b1: single-cell sequencing (PMID 24531970)
- Sh2b2: single-cell sequencing (PMID 24531970)
- Sh3glb2: single-cell sequencing (PMID 24531970)
- Slc25a28: single-cell sequencing (PMID 24531970)
- Slc66a3: single-cell sequencing (PMID 24531970)
- Smarcd1: single-cell sequencing (PMID 24531970)
- Snu13: reported as Nhp2l1; single-cell sequencing (PMID 24531970)
- Snw1: single-cell sequencing (PMID 24531970)
- Sp3: single-cell sequencing (PMID 24531970)
- Spib: single-cell sequencing (PMID 24531970)
- Srebf2: single-cell sequencing (PMID 24531970)
- SSC: experiment (PMID 22213571)
- St6gal1 (beta galactoside alpha 2,6 sialyltransferase 1): single-cell sequencing (PMID 24531970)
- Stk4: single-cell sequencing (PMID 24531970)
- Tbc1d2b: single-cell sequencing (PMID 24531970)
- Them6: reported as 4930572J05Rik; single-cell sequencing (PMID 24531970)
- Tifab: single-cell sequencing (PMID 24531970)
- Tmem163: single-cell sequencing (PMID 24531970)
- Tmem221: single-cell sequencing (PMID 24531970)
- Tnfrsf13c: single-cell sequencing (PMID 24531970)
- Tor2a: single-cell sequencing (PMID 24531970)
- Tpd52: single-cell sequencing (PMID 24531970)
- Tppp3: single-cell sequencing (PMID 24531970)
- Trappc5: single-cell sequencing (PMID 24531970)
- Trit1: single-cell sequencing (PMID 24531970)
- Trmt1: single-cell sequencing (PMID 24531970)
- Tsc22d1: single-cell sequencing (PMID 24531970)
- Ttc7: single-cell sequencing (PMID 24531970)
- Ube2l3: single-cell sequencing (PMID 24531970)

Cell Ontology: CL:0000235
Papers: SV40-adenovirus immortalized cell lines derived from mouse lymphoid dendritic cell preparations. Immunology and cell biology 1995 (PMID 7590892) | Heterogeneity of mouse spleen dendritic cells: in vivo phagocytic activity, expression of macrophage markers, and subpopulation turnover. Journal of immunology (Baltimore, Md. : 1950) 1998 (PMID 9498754) | Transduced monocyte/macrophages targeted to murine skin by UV light. Experimental dermatology 2005 (PMID 16364031) | Macrophage invasion contributes to degeneration of stria vascularis in Pendred syndrome mouse model. BMC medicine 2006 (PMID 17187680) | A novel Ly6C/Ly6G-based strategy to analyze the mouse splenic myeloid compartment. Cytometry. Part A : the journal of the International Society for Analytical 2012 (PMID 22213571) | Massively parallel single-cell RNA-seq for marker-free decomposition of tissues into cell types. Science (New York, N.Y.) 2014 (PMID 24531970) | Transcriptional Heterogeneity and Lineage Commitment in Myeloid Progenitors. Cell 2015 (PMID 26627738) | Heterosubtypic Protection Induced by a Live Attenuated Influenza Virus Vaccine Expressing Galactose-α-1,3-Galactose Epitopes in Infected Cells. mBio 2020 (PMID 32127444)
